GO term: polyphosphate biosynthetic process
Species: Aspergillus nidulans FGSC A4
Database: Gene Ontology annotations
Description: The chemical reactions and pathways resulting in the formation of a polyphosphate, the anion or salt of polyphosphoric acid.
Identifier: GO:0006799
Synonyms: polyphosphate anabolism; polyphosphate biosynthesis; polyphosphate formation; polyphosphate synthesis
Parent terms: is a polyphosphate metabolic process; is a biosynthetic process
Aspect: biological process
Evidence codes: IBA biological aspect of ancestor; IEA electronic annotation

Genes annotated directly (2):
- ANIA_01334 (putative vacuolar transporter chaperon Vtc1): involved in, IEA
- ANIA_10637 (SPX domain protein): involved in, IBA; IEA
